Organism: Drosophila melanogaster
Source: Alliance of Genome Resources disease annotations
Evidence codes: IEA electronic annotation

Associated genes (1):
- Nos (Nitric oxide synthase): implicated via orthology, IEA based on Nos1 (Mmu)

Disease: hypertrophic pyloric stenosis
A pyloric stenosis characterized by the enlargement of the muscle surrounding the pylorus, causing severe projectile non-bilious vomiting.
Identifier: DOID:12638
Synonyms: congenital hypertrophic pyloric stenosis; congenital or infantile stricture of pylorus; MIM:PS179010
Parent terms: is a pyloric stenosis
